RAI1-AS1
Homo sapiens, Enrichr library lncHUB lncRNA Co-Expression

Set type: genes whose expression correlates most with the named gene across public RNA-seq samples
Resource: https://amp.pharm.mssm.edu/lnchub/

Genes (100):
- RPAP2 (RNA polymerase II associated protein 2)
- SPDYE2B (speedy/RINGO cell cycle regulator family member E2B)
- ZNF124 (zinc finger protein 124)
- ZBED6 (zinc finger BED-type containing 6)
- TNRC6B (trinucleotide repeat containing adaptor 6B)
- TSSK4 (testis specific serine kinase 4)
- CCDC144NL (CCDC144A N-terminal like (pseudogene))
- HELZ (helicase with zinc finger)
- H2BC14 (H2B clustered histone 14)
- ELOA3BP (elongin A3 family member B, pseudogene)
- BIRC6 (baculoviral IAP repeat containing 6)
- IGSF10 (immunoglobulin superfamily member 10)
- RFX7 (regulatory factor X7)
- TMPPE (transmembrane protein with metallophosphoesterase domain)
- SLFNL1 (schlafen like 1)
- PRSS48 (serine protease 48)
- SPDYE5 (speedy/RINGO cell cycle regulator family member E5)
- WDPCP (WD repeat containing planar cell polarity effector)
- ZNF286A (zinc finger protein 286A)
- ZNF236 (zinc finger protein 236)
- RC3H1 (ring finger and CCCH-type domains 1)
- TAS2R13 (taste 2 receptor member 13)
- TAS2R30 (taste 2 receptor member 30)
- AGO3 (argonaute RISC catalytic component 3)
- ETDC (embryonic testis differentiation homolog C)
- OR8B4 (olfactory receptor family 8 subfamily B member 4)
- ZNF782 (zinc finger protein 782)
- TAS2R43 (taste 2 receptor member 43)
- CLDN20 (claudin 20)
- LRRC37A (leucine rich repeat containing 37A)
- ODAD2 (outer dynein arm docking complex subunit 2)
- BTBD18 (BTB domain containing 18)
- SPDYE1 (speedy/RINGO cell cycle regulator family member E1)
- SHPRH (SNF2 histone linker PHD RING helicase)
- TAS2R31 (taste 2 receptor member 31)
- KMT2C (lysine methyltransferase 2C)
- INO80D (INO80 complex subunit D)
- SPDYE9 (speedy/RINGO cell cycle regulator family member E9)
- BPTF (bromodomain PHD finger transcription factor)
- TET2 (tet methylcytosine dioxygenase 2)
- VPS13B (vacuolar protein sorting 13 homolog B)
- NBPF19 (NBPF member 19)
- ELOA3DP (elongin A3 family member D, pseudogene)
- NOTCH2NLA (notch 2 N-terminal like A)
- ZNF407 (zinc finger protein 407)
- OR8B8 (olfactory receptor family 8 subfamily B member 8)
- OR2D2 (olfactory receptor family 2 subfamily D member 2)
- GCNT7 (glucosaminyl (N-acetyl) transferase family member 7)
- SPDYE6 (speedy/RINGO cell cycle regulator family member E6)
- NUTM2G (NUT family member 2G)
- BAZ2B (bromodomain adjacent to zinc finger domain 2B)
- HMBOX1 (homeobox containing 1)
- ZNF852 (zinc finger protein 852)
- H2BC13 (H2B clustered histone 13)
- ARID2 (AT-rich interaction domain 2)
- ARID1B (AT-rich interaction domain 1B)
- OCLM
- ZFHX4 (zinc finger homeobox 4)
- SPDYE16 (speedy/RINGO cell cycle regulator family member E16)
- UBR4 (ubiquitin protein ligase E3 component n-recognin 4)
- ZNF81 (zinc finger protein 81)
- SPDYE21 (speedy/RINGO cell cycle regulator family member E21)
- RBM15 (RNA binding motif protein 15)
- KMT2A (lysine methyltransferase 2A)
- HELB (DNA helicase B)
- TAS2R50 (taste 2 receptor member 50)
- NCOR1 (nuclear receptor corepressor 1)
- ELOA2 (elongin A2)
- WDR27 (WD repeat domain 27)
- ATAD2B (ATPase family AAA domain containing 2B)
- ZBED4 (zinc finger BED-type containing 4)
- MGA (MAX dimerization protein MGA)
- ZNF460 (zinc finger protein 460)
- SMG1 (SMG1 nonsense mediated mRNA decay associated PI3K related kinase)
- POU5F2 (POU domain class 5, transcription factor 2)
- ANKRD36B (ankyrin repeat domain 36B)
- EBLN2 (endogenous Bornavirus like nucleoprotein 2)
- SPATA31G1 (SPATA31 subfamily G member 1)
- MTX3 (metaxin 3)
- FAM186B (family with sequence similarity 186 member B)
- TAS2R20 (taste 2 receptor member 20)
- ARL17A (ARF like GTPase 17A)
- SPDYE2 (speedy/RINGO cell cycle regulator family member E2)
- H2BC7 (H2B clustered histone 7)
- ANKRD61 (ankyrin repeat domain 61)
- GPR52 (G protein-coupled receptor 52)
- RAD54L2 (RAD54 like 2)
- ALMS1 (ALMS1 centrosome and basal body associated protein)
- GJA9 (gap junction protein alpha 9)
- NKTR (natural killer cell triggering receptor)
- TEX47 (testis expressed 47)
- RGL4 (ral guanine nucleotide dissociation stimulator like 4)
- ANKRD36 (ankyrin repeat domain 36)
- ZNF808 (zinc finger protein 808)
- ELOA3P (elongin A3, pseudogene)
- H2BC18 (H2B clustered histone 18)
- TAS2R19 (taste 2 receptor member 19)
- TAS2R3 (taste 2 receptor member 3)
- TAS2R46 (taste 2 receptor member 46)
- ZNF445 (zinc finger protein 445)
